Gene set: Growth Hormone-Producing Pituitary Gland Neoplasm
Species: Homo sapiens
Database: Enrichr library DisGeNET
Set type: genes associated with a disease
Resource: https://www.disgenet.org

Genes (13):
IGF1 ARG2 SMS RAB18 PRKAR1A CDKN2A GH1 DRD2 VAMP2 AIP SST GNAS GHRH
